Organism: Homo sapiens
Source: TFLink, small- and large-scale evidence (part 1 of 3)

Targets (10128):
AAAS, AACS, AAGAB, AAK1, AAMDC, AAMP, AANAT, AAR2, AARS1, AARS2, AARSD1, AASDH, AASDHPPT, AATF, ABAT, ABCA3, ABCA5, ABCA7, ABCA8, ABCB10, ABCB6, ABCB7, ABCB8, ABCB9, ABCC4,
ABCC5, ABCD1, ABCD2, ABCD3, ABCD4, ABCF1, ABCF2, ABCF3, ABCG1, ABHD10, ABHD11, ABHD12, ABHD13, ABHD14A, ABHD14A-ACY1, ABHD14B, ABHD15, ABHD16A, ABHD17B, ABHD18, ABHD2, ABHD3, ABHD4, ABHD5, ABI1,
ABI2, ABITRAM, ABL1, ABLIM2, ABRACL, ABRAXAS2, ABT1, ABTB1, ABTB2, ABTB3, ACAA1, ACACA, ACAD10, ACAD8, ACAD9, ACADM, ACADS, ACADSB, ACADVL, ACAP2, ACAP3, ACAT1, ACBD3, ACBD4, ACBD5,
ACBD6, ACBD7, ACCS, ACD, ACER2, ACER3, ACHE, ACIN1, ACKR2, ACLY, ACO2, ACOT13, ACOT7, ACOT8, ACOX1, ACOX2, ACOX3, ACP1, ACP2, ACP6, ACRBP, ACSF3, ACSL3, ACSL4, ACSL6,
ACSM3, ACSM4, ACSS2, ACTA2, ACTB, ACTG1, ACTL6A, ACTL6B, ACTMAP, ACTN1, ACTN3, ACTN4, ACTR10, ACTR1A, ACTR1B, ACTR2, ACTR3, ACTR3B, ACTR3C, ACTR5, ACTR6, ACTR8, ACVR1, ACVR2A, ACVRL1,
ACY1, ACYP1, ACYP2, ADAM10, ADAM11, ADAM15, ADAM17, ADAM29, ADAM32, ADAM8, ADAM9, ADAMTS14, ADAMTS19, ADAMTS3, ADAMTS6, ADAMTSL4, ADAP2, ADAR, ADARB1, ADARB2, ADAT1, ADAT2, ADAT3, ADCK1, ADCK2,
ADCK5, ADCY10, ADCY7, ADCY9, ADD1, ADD2, ADD3, ADGRB3, ADGRD1, ADGRE2, ADGRE3, ADGRE5, ADGRF3, ADGRG1, ADGRG3, ADGRG6, ADGRG7, ADGRL1, ADGRV1, ADH5, ADHFE1, ADI1, ADIPOR1, ADISSP, ADK,
ADNP, ADNP2, ADO, ADORA2A, ADORA2B, ADPGK, ADPRM, ADPRS, ADRA1D, ADRB1, ADRM1, ADSL, ADSS1, ADSS2, AEN, AFDN, AFF1, AFF4, AFG1L, AFG2A, AFG2B, AFG3L2, AFMID, AFTPH, AGA,
AGAP3, AGBL2, AGBL3, AGBL5, AGER, AGFG1, AGFG2, AGGF1, AGK, AGL, AGO1, AGO2, AGO3, AGO4, AGPAT1, AGPAT2, AGPAT3, AGPAT4, AGPAT5, AGPS, AGRN, AGTPBP1, AHCTF1, AHCY, AHCYL1,
AHCYL2, AHDC1, AHI1, AHNAK, AHR, AHSA1, AHSA2P, AICDA, AIDA, AIF1, AIFM1, AIG1, AIMP1, AIMP2, AIP, AIRIM, AJM1, AJUBA, AK1, AK3, AK4, AK6, AK7, AK9, AKAP1,
AKAP11, AKAP13, AKAP17A, AKAP3, AKAP5, AKAP8, AKAP8L, AKAP9, AKIP1, AKIRIN1, AKIRIN2, AKNAD1, AKR1A1, AKR1B15, AKR1C1, AKR1D1, AKR7A2, AKT2, AKTIP, ALAD, ALAS1, ALDH16A1, ALDH1A2, ALDH1B1, ALDH3A2,
ALDH3B2, ALDH4A1, ALDH5A1, ALDH6A1, ALDH7A1, ALDH9A1, ALDOA, ALDOC, ALG1, ALG10, ALG10B, ALG11, ALG12, ALG13, ALG14, ALG2, ALG3, ALG5, ALG6, ALG8, ALG9, ALKBH1, ALKBH2, ALKBH3, ALKBH4,
ALKBH5, ALKBH6, ALKBH7, ALKBH8, ALMS1, ALOX12, ALOXE3, ALPK1, ALS2, ALYREF, AMACR, AMBRA1, AMD1, AMDHD1, AMDHD2, AMER1, AMH, AMIGO2, AMIGO3, AMN1, AMOTL2, AMPD2, AMPD3, AMZ2, ANAPC1,
ANAPC10, ANAPC15, ANAPC16, ANAPC2, ANAPC4, ANAPC5, ANAPC7, ANG, ANGEL1, ANGEL2, ANGPTL6, ANK1, ANK3, ANKEF1, ANKFY1, ANKHD1, ANKHD1-EIF4EBP3, ANKIB1, ANKLE2, ANKMY1, ANKMY2, ANKRA2, ANKRD10, ANKRD11, ANKRD12,
ANKRD13A, ANKRD13C, ANKRD13C-DT, ANKRD13D, ANKRD16, ANKRD17, ANKRD18A, ANKRD23, ANKRD24, ANKRD26, ANKRD28, ANKRD31, ANKRD33B, ANKRD34A, ANKRD37, ANKRD39, ANKRD40, ANKRD42, ANKRD45, ANKRD46, ANKRD49, ANKRD50, ANKRD52, ANKRD54, ANKRD60,
ANKS1A, ANKS1B, ANKS3, ANKZF1, ANLN, ANO10, ANO6, ANO8, ANP32A, ANP32B, ANP32E, ANTKMT, ANTXR2, ANXA1, ANXA11, ANXA2R, ANXA4, ANXA5, ANXA6, ANXA7, AOC1, AOC2, AOPEP, AP1AR, AP1B1,
AP1G1, AP1G2, AP1M1, AP1S1, AP1S2, AP2A1, AP2B1, AP2M1, AP2S1, AP3B1, AP3B2, AP3D1, AP3M1, AP3S1, AP3S2, AP4B1, AP4E1, AP4M1, AP4S1, AP5B1, AP5M1, AP5S1, AP5Z1, APAF1, APBA3,
APBB1, APBB1IP, APBB2, APBB3, APC, APC2, APEH, APEX1, APEX2, APH1A, API5, APIP, APLF, APLP2, APMAP, APOBEC3B, APOBEC3C, APOBEC3D, APOE, APOLD1, APOM, APOO, APPBP2, APPL1, APPL2,
APRT, APTX, AQP10, AQP8, AQR, ARAF, ARAP1, ARAP2, ARAP3, ARB2A, ARC, ARCN1, AREG, AREL1, ARF1, ARF3, ARF4, ARF5, ARF6, ARFGAP1, ARFGAP2, ARFGEF1, ARFGEF2, ARFGEF3, ARFIP1,
ARFIP2, ARFRP1, ARG2, ARGLU1, ARHGAP1, ARHGAP11A, ARHGAP12, ARHGAP18, ARHGAP19, ARHGAP21, ARHGAP22, ARHGAP23, ARHGAP28, ARHGAP30, ARHGAP31, ARHGAP32, ARHGAP4, ARHGAP42, ARHGAP45, ARHGDIA, ARHGDIB, ARHGEF1, ARHGEF11, ARHGEF12, ARHGEF17,
ARHGEF18, ARHGEF2, ARHGEF25, ARHGEF37, ARHGEF39, ARHGEF7, ARHGEF9, ARID1A, ARID1B, ARID2, ARID3A, ARID3B, ARID4A, ARID4B, ARID5A, ARID5B, ARIH1, ARIH2, ARIH2OS, ARL1, ARL13B, ARL14EP, ARL15, ARL16, ARL2,
ARL2-SNX15, ARL2BP, ARL3, ARL4A, ARL4D, ARL5A, ARL5B, ARL6IP1, ARL6IP4, ARL6IP5, ARL6IP6, ARL8A, ARL8B, ARL9, ARMC1, ARMC10, ARMC5, ARMC6, ARMC7, ARMC9, ARMCX2, ARMCX5, ARMH1, ARMH3, ARMH4,
ARNT, ARPC1A, ARPC1B, ARPC2, ARPC3, ARPC4, ARPC4-TTLL3, ARPC5, ARPC5L, ARPP19, ARRB1, ARRDC1, ARRDC2, ARRDC3, ARRDC4, ARSA, ARSD, ARSK, ART4, ART5, ARV1, ASAH1, ASAP2, ASAP3, ASB1,
ASB13, ASB2, ASB3, ASB6, ASB7, ASB8, ASCC1, ASCC2, ASCC3, ASDURF, ASF1A, ASF1B, ASH1L, ASH2L, ASIC4, ASL, ASMTL, ASNS, ASNSD1, ASPH, ASPHD1, ASPM, ASPSCR1, ASRGL1, ASTL,
ASXL1, ASXL2, ATAD2, ATAD2B, ATAD3A, ATAD3B, ATAD5, ATAT1, ATE1, ATF1, ATF2, ATF3, ATF4, ATF5, ATF6, ATF6B, ATF7, ATF7-NPFF, ATF7IP, ATF7IP2, ATG10, ATG12, ATG13, ATG14, ATG16L1,
ATG16L2, ATG2A, ATG3, ATG4A, ATG4C, ATG4D, ATG5, ATG7, ATG9A, ATIC, ATL1, ATL2, ATM, ATMIN, ATN1, ATOSA, ATOX1, ATP10D, ATP11A, ATP11B, ATP11C, ATP13A1, ATP13A2, ATP13A3, ATP13A4,
ATP1A1, ATP1B1, ATP1B3, ATP23, ATP2A1, ATP2A2, ATP2A3, ATP2B1, ATP2B4, ATP2C1, ATP5F1A, ATP5F1B, ATP5F1C, ATP5F1E, ATP5IF1, ATP5MC1, ATP5MC2, ATP5MC3, ATP5ME, ATP5MF, ATP5MF-PTCD1, ATP5MG, ATP5MJ, ATP5MK, ATP5PD,
ATP5PF, ATP5PO, ATP6AP1, ATP6AP1L, ATP6V0A1, ATP6V0A2, ATP6V0B, ATP6V0C, ATP6V0D1, ATP6V0E1, ATP6V0E2, ATP6V1A, ATP6V1B2, ATP6V1C1, ATP6V1D, ATP6V1E1, ATP6V1E2, ATP6V1F, ATP6V1G1, ATP6V1G2, ATP6V1G2-DDX39B, ATP6V1H, ATP7A, ATP7B, ATP8A1,
ATP8A2, ATP8B1, ATP8B3, ATPAF1, ATPSCKMT, ATR, ATRAID, ATRIP, ATRN, ATRX, ATXN1, ATXN10, ATXN1L, ATXN2, ATXN2L, ATXN7, ATXN7L1, ATXN7L3, ATXN7L3B, AUH, AUNIP, AUP1, AURKA, AURKAIP1, AURKB,
AVEN, AVIL, AVL9, AVPI1, AXDND1, AXIN1, AXL, AZI2, AZIN1, AZU1, B2M, B3GALNT2, B3GALT4, B3GALT6, B3GAT3, B3GNT2, B3GNT5, B4GALNT1, B4GALT1, B4GALT2, B4GALT3, B4GALT4, B4GALT7, B4GAT1, B9D1,
B9D2, BAAT, BABAM1, BACE1, BACH1, BACH2, BAD, BAG1, BAG2, BAG3, BAG4, BAG5, BAG6, BAHCC1, BAIAP2, BAIAP2L1, BAIAP3, BAK1, BAMBI, BANF1, BAP1, BAP18, BARD1, BASP1, BATF,
BATF3, BAX, BAZ1A, BAZ1B, BAZ2A, BAZ2B, BBC3, BBIP1, BBLN, BBOF1, BBS1, BBS10, BBS12, BBS2, BBS4, BBS7, BBS9, BBX, BCAN, BCAP29, BCAP31, BCAR1, BCAR3, BCAS1, BCAS2,
BCAS3, BCAS4, BCAT1, BCAT2, BCCIP, BCDIN3D, BCKDHA, BCKDHB, BCKDK, BCL10, BCL11B, BCL2A1, BCL2L1, BCL2L11, BCL2L12, BCL2L13, BCL2L2, BCL6, BCL7B, BCL7C, BCL9L, BCLAF1, BCOR, BCORL1, BDKRB2,
BDP1, BECN1, BEND3, BEND6, BEST1, BET1, BET1L, BEX4, BFAR, BFSP1, BGLAP, BHLHA9, BHLHE40, BICD1, BICD2, BICDL1, BICRA, BICRAL, BIN3, BIRC2, BIRC3, BIRC5, BIRC6, BIVM, BIVM-ERCC5,
BKGD, BLCAP, BLM, BLMH, BLNK, BLOC1S1, BLOC1S2, BLOC1S3, BLOC1S4, BLOC1S5, BLOC1S5-TXNDC5, BLOC1S6, BLTP1, BLTP2, BLTP3A, BLTP3B, BLVRA, BLZF1, BMAL2, BMERB1, BMF, BMI1, BMP2K, BMP7, BMPR1A,
BMPR2, BMS1, BNIP1, BNIP2, BNIP3, BNIP3L, BOD1, BOD1L1, BOLA1, BOLA3, BOP1, BORA, BORCS5, BORCS6, BORCS7, BORCS7-ASMT, BORCS8, BPGM, BPHL, BPNT1, BPNT2, BPTF, BRAF, BRAP, BRAT1,
BRCA1, BRCA2, BRCC3, BRD10, BRD2, BRD3, BRD8, BRD9, BRF2, BRI3, BRI3BP, BRICD5, BRIP1, BRIX1, BRK1, BRMS1, BRMS1L, BROX, BRPF1, BRPF3, BRSK1, BRWD3, BSCL2, BSDC1, BSG,
BST2, BTAF1, BTBD1, BTBD10, BTBD19, BTBD6, BTBD7, BTD, BTF3, BTF3L4, BTG1, BTG2, BTG3, BTK, BTLA, BTN2A1, BTN2A2, BTNL9, BUB1, BUB1B, BUB3, BUD13, BUD23, BUD31, BYSL,
BZW1, BZW2, C10orf143, C11orf21, C11orf24, C11orf65, C11orf68, C11orf71, C11orf96, C11orf98, C12orf43, C12orf57, C12orf60, C14orf119, C14orf39, C14orf93, C15orf40, C15orf61, C16orf46, C16orf86, C16orf95, C17orf100, C17orf58, C17orf67, C17orf75,
C18orf32, C18orf54, C19orf12, C19orf25, C19orf33, C19orf38, C19orf44, C19orf47, C19orf48P, C19orf53, C19orf73, C19orf81, C19orf84, C1GALT1, C1GALT1C1, C1GALT1C1L, C1orf122, C1orf159, C1orf174, C1orf21, C1orf216, C1orf232, C1orf50, C1orf52, C1orf53,
C1orf56, C1orf74, C1QBP, C1QL4, C1QTNF6, C1RL, C2, C21orf58, C21orf91, C22orf15, C22orf23, C22orf39, C22orf46P, C2CD2L, C2CD3, C2CD5, C2orf15, C2orf42, C2orf68, C2orf69, C2orf76, C2orf81, C2orf92, C3, C3AR1,
C3orf38, C3orf52, C3orf85, C3orf86P, C4orf33, C4orf36, C4orf46, C5orf15, C5orf22, C5orf24, C5orf34, C5orf63, C6orf120, C6orf132, C6orf136, C6orf141, C6orf47, C6orf52, C6orf62, C6orf89, C7orf25, C8G, C8orf33, C8orf44, C8orf76,
C8orf82, C8orf88, C9, C9orf40, C9orf43, C9orf72, C9orf78, C9orf85, CA1, CA10, CA11, CA13, CA8, CAAP1, CAB39, CAB39L, CABLES2, CABYR, CACFD1, CACHD1, CACNA1D, CACNA1S, CACNB3, CACTIN, CACUL1,
CACYBP, CAD, CADM1, CAGE1, CALCOCO1, CALCOCO2, CALCR, CALHM2, CALHM5, CALM1, CALM2, CALM3, CALN1, CALR, CALU, CAMK1, CAMK2D, CAMK2G, CAMKK2, CAMKMT, CAMLG, CAMSAP1, CAMSAP2, CAMTA1, CAMTA2,
CAND1, CANT1, CANX, CAP1, CAPG, CAPN1, CAPN10, CAPN15, CAPN2, CAPN5, CAPN7, CAPNS1, CAPRIN1, CAPRIN2, CAPS2, CAPZA1, CAPZA2, CAPZB, CARD19, CARD8, CARD9, CARF, CARHSP1, CARINH, CARM1,
CARMIL1, CARMIL3, CARNMT1, CARS1, CARS2, CASC3, CASKIN2, CASP10, CASP2, CASP3, CASP6, CASP8, CASP9, CASS4, CAST, CASTOR1, CASTOR3P, CASZ1, CAT, CATSPERD, CATSPERE, CAVIN2, CAVIN3, CBFA2T2, CBFA2T3,
CBFB, CBL, CBLL1, CBLN3, CBR1, CBR4, CBX1, CBX2, CBX3, CBX4, CBX5, CBX7, CBX8, CBY1, CBY2, CC2D1A, CC2D1B, CCAR1, CCAR2, CCDC102B, CCDC106, CCDC107, CCDC116, CCDC117, CCDC121,
CCDC122, CCDC124, CCDC125, CCDC126, CCDC127, CCDC13, CCDC134, CCDC137, CCDC138, CCDC14, CCDC144NL, CCDC148, CCDC149, CCDC15, CCDC152, CCDC157, CCDC159, CCDC163, CCDC169, CCDC170, CCDC171, CCDC174, CCDC18, CCDC183, CCDC186,
CCDC194, CCDC22, CCDC24, CCDC25, CCDC28A, CCDC28A-AS1, CCDC28B, CCDC30, CCDC32, CCDC34, CCDC38, CCDC42, CCDC43, CCDC47, CCDC50, CCDC51, CCDC57, CCDC59, CCDC6, CCDC61, CCDC66, CCDC69, CCDC7, CCDC71, CCDC71L,
CCDC77, CCDC78, CCDC8, CCDC80, CCDC82, CCDC83, CCDC85B, CCDC87, CCDC88A, CCDC88B, CCDC89, CCDC9, CCDC90B, CCDC91, CCDC92, CCDC93, CCDC97, CCHCR1, CCL22, CCL25, CCL27, CCL3, CCM2, CCN1, CCN2,
CCN5, CCNA2, CCNB1, CCNB1IP1, CCNB2, CCNC, CCND1, CCND2, CCND3, CCNDBP1, CCNE1, CCNE2, CCNF, CCNG1, CCNG2, CCNH, CCNI, CCNJ, CCNK, CCNL1, CCNL2, CCNT1, CCNT2, CCNY, CCNYL1,
CCP110, CCPG1, CCR1, CCR5, CCR7, CCR9, CCRL2, CCS, CCSAP, CCSER1, CCSER2, CCT2, CCT4, CCT5, CCT6A, CCT6B, CCT7, CCT8, CCZ1, CCZ1B, CD151, CD164, CD207, CD22, CD226,
CD24, CD27, CD274, CD2AP, CD2BP2, CD320, CD33, CD40, CD46, CD47, CD48, CD52, CD53, CD55, CD58, CD59, CD63, CD68, CD69, CD70, CD72, CD74, CD79A, CD80, CD83,
CD84, CD86, CD99L2, CDADC1, CDAN1, CDC123, CDC14A, CDC16, CDC20, CDC23, CDC25A, CDC25B, CDC25C, CDC26, CDC27, CDC34, CDC37, CDC37L1, CDC42, CDC42BPA, CDC42BPG, CDC42EP2, CDC42EP4, CDC42SE1, CDC42SE2,
CDC45, CDC50A, CDC50B, CDC5L, CDC6, CDC7, CDC73, CDCA3, CDCA4, CDCA5, CDCA7, CDCA8, CDH1, CDH17, CDH24, CDHR2, CDHR3, CDIN1, CDK1, CDK10, CDK11A, CDK11B, CDK12, CDK13, CDK16,
CDK17, CDK19, CDK2, CDK2AP2, CDK5, CDK5R1, CDK5RAP1, CDK5RAP2, CDK5RAP3, CDK6, CDK7, CDK8, CDK9, CDKAL1, CDKL1, CDKL3, CDKN1A, CDKN2AIP, CDKN2C, CDKN2D, CDKN3, CDNF, CDPF1, CDR2, CDR2L,
CDS1, CDS2, CDT1, CDV3, CDYL, CEACAM21, CEBPA, CEBPB, CEBPD, CEBPE, CEBPG, CEBPZ, CEBPZOS, CECR2, CEL, CELF1, CELF3, CELSR2, CELSR3, CEMIP, CEMIP2, CEMP1, CENATAC, CENPA, CENPBD1P,
CENPC, CENPE, CENPF, CENPH, CENPI, CENPK, CENPL, CENPM, CENPN, CENPO, CENPP, CENPQ, CENPS, CENPS-CORT, CENPT, CENPU, CENPV, CENPW, CENPX, CEP104, CEP112, CEP120, CEP128, CEP131, CEP135,
CEP15, CEP152, CEP170, CEP19, CEP192, CEP20, CEP250, CEP290, CEP295, CEP350, CEP43, CEP44, CEP55, CEP57, CEP57L1, CEP63, CEP70, CEP76, CEP78, CEP83, CEP85, CEP85L, CEP89, CEP95, CEPT1,
CERS1, CERS2, CERS5, CERS6, CERT1, CES2, CETN3, CFAP107, CFAP119, CFAP161, CFAP20, CFAP210, CFAP221, CFAP251, CFAP298, CFAP298-TCP10L, CFAP36, CFAP410, CFAP418, CFAP52, CFAP53, CFAP57, CFAP61, CFAP69, CFAP70,
CFAP96, CFAP97, CFAP97D1, CFAP99, CFDP1, CFH, CFL1, CFLAR, CGAS, CGGBP1, CGRRF1, CHAC2, CHAF1A, CHAF1B, CHAMP1, CHCHD1, CHCHD10, CHCHD2, CHCHD3, CHCHD4, CHCHD5, CHCHD7, CHCT1, CHD1, CHD1L,
CHD2, CHD3, CHD4, CHD6, CHD8, CHD9, CHDH, CHEK1, CHEK2, CHERP, CHFR, CHI3L2, CHIC2, CHKA, CHKB, CHKB-CPT1B, CHM, CHML, CHMP1A, CHMP1B, CHMP2A, CHMP2B, CHMP3, CHMP4A, CHMP4C,
CHMP5, CHMP6, CHMP7, CHORDC1, CHP1, CHPF, CHPF2, CHPT1, CHRAC1, CHRNA5, CHST11, CHST15, CHST2, CHST8, CHSY1, CHTF8, CHTOP, CHUK, CHURC1, CHURC1-FNTB, CIAO1, CIAO2A, CIAO2B, CIAO3, CIAPIN1,
CIB1, CIB2, CIC, CILK1, CILP, CINP, CIP2A, CIPC, CIRBP, CIRSR, CISD1, CISD2, CISD3, CISH, CIT, CITED2, CITED4, CIZ1, CKAP2, CKAP2L, CKAP5, CKLF, CKLF-CMTM1, CKS1B, CKS2,
CLASP1, CLASP2, CLASRP, CLBA1, CLCC1, CLCF1, CLCN2, CLCN3, CLCN5, CLCN6, CLCN7, CLDN3, CLDN6, CLDN7, CLDND1, CLEC16A, CLEC17A, CLEC2D, CLEC7A, CLECL1, CLHC1, CLIC1, CLIC2, CLIC3, CLIC4,
CLIC5, CLINT1, CLIP1, CLK1, CLK3, CLK4, CLN3, CLN5, CLN6, CLN8, CLNK, CLNS1A, CLOCK, CLP1, CLPB, CLPP, CLPTM1, CLPTM1L, CLPX, CLSPN, CLSTN1, CLSTN2, CLTA, CLTB, CLTC,
CLTCL1, CLU, CLUH, CLYBL, CMAS, CMC1, CMC2, CMC4, CMPK1, CMSS1, CMTM4, CMTM6, CMTR1, CMYA5, CNBD2, CNBP, CNDP2, CNEP1R1, CNGA4, CNIH1, CNIH2, CNIH3, CNIH4, CNKSR3, CNN2,
CNNM2, CNNM3, CNOT1, CNOT10, CNOT11, CNOT12, CNOT2, CNOT3, CNOT4, CNOT6, CNOT6L, CNOT7, CNOT8, CNOT9, CNP, CNPPD1, CNPY2, CNPY3, CNPY4, CNR2, CNST, CNTD1, CNTRL, CNTROB, COA1,
COA3, COA4, COA5, COA6, COA7, COA8, COCH, COG1, COG2, COG3, COG4, COG5, COG7, COG8, COIL, COL4A2, COL5A1, COL6A5, COL7A1, COL9A2, COL9A3, COLGALT1, COLGALT2, COMMD1, COMMD10,
COMMD2, COMMD3-BMI1, COMMD4, COMMD6, COMMD9, COMT, COMTD1, COP1, COPA, COPB1, COPB2, COPE, COPG1, COPG2, COPRS, COPS2, COPS3, COPS5, COPS6, COPS7A, COPS7B, COPS9, COPZ1, COQ10A, COQ10B,
COQ2, COQ3, COQ4, COQ5, COQ6, COQ7, COQ8A, COQ9, CORO1B, CORO1C, CORO2A, CORO6, CORO7, COTL1, COX10, COX11, COX14, COX15, COX16, COX17, COX18, COX19, COX20, COX4I1, COX5A,
COX5B, COX6A1, COX6B1, COX6C, COX7A2, COX7A2L, COX7B, COX7C, COX8A, COXFA4, CPAMD8, CPAP, CPD, CPEB2, CPEB3, CPEB4, CPED1, CPLANE2, CPNE1, CPNE3, CPNE7, CPNE9, CPOX, CPPED1, CPQ,
CPS1, CPSF1, CPSF2, CPSF3, CPSF4, CPSF6, CPSF7, CPT1C, CPT2, CPTP, CPXM1, CR1L, CRABP2, CRACR2A, CRADD, CRAMP1, CRAT, CRB1, CRBN, CRCP, CREB1, CREB3, CREB3L1, CREB3L2, CREB3L4,
CREBBP, CREBL2, CREBRF, CREBZF, CREG1, CRELD1, CRELD2, CREM, CRIM1, CRIPAK, CRIPT, CRISPLD2, CRK, CRKL, CRLF2, CRLF3, CRLS1, CRNKL1, CROT, CRPPA, CRTAP, CRTC1, CRTC2, CRY1, CRY2,
CRYAB, CRYZ, CS, CSDE1, CSE1L, CSGALNACT2, CSKMT, CSMD1, CSNK1A1, CSNK1D, CSNK1E, CSNK1G1, CSNK1G3, CSNK2A1, CSNK2B, CSPP1, CSRNP1, CSRNP2, CSRP1, CST3, CSTB, CSTF1, CSTF2, CSTF2T, CSTF3,
CT55, CT62, CT83, CTBP2, CTBS, CTC1, CTCF, CTDNEP1, CTDP1, CTDSP1, CTDSP2, CTDSPL, CTDSPL2, CTH, CTHRC1, CTNNA1, CTNNA2, CTNNAL1, CTNNB1, CTNNBIP1, CTNNBL1, CTNND1, CTNND2, CTNS, CTPS1,
CTPS2, CTR9, CTSA, CTSB, CTSC, CTSD, CTSZ, CTTN, CTTNBP2, CTTNBP2NL, CTU1, CTU2, CTXN1, CUEDC1, CUEDC2, CUL1, CUL2, CUL3, CUL4A, CUL5, CUL7, CUL9, CUTA, CUTC, CUX1,
CWC15, CWC22, CWC25, CWC27, CWF19L1, CWF19L2, CXCL2, CXCL3, CXCR3, CXCR4, CXorf38, CXorf58, CXXC4, CXXC5, CYB561, CYB561A3, CYB561D1, CYB5B, CYB5D1, CYB5D2, CYB5R3, CYB5R4, CYB5R5, CYBA, CYBB,
CYBC1, CYBRD1, CYC1, CYCS, CYP20A1, CYP24A1, CYP26A1, CYP2E1, CYP2R1, CYP3A5, CYP46A1, CYP4V2, CYP51A1, CYREN, CYRIB, CYSRT1, CYSTM1, CYTH1, CYTH2, CYTH3, CYTIP, CZIB, D2HGDH, DAAM1, DAB1,
DAB2, DAD1, DAGLB, DALRD3, DAND5, DAO, DAP, DAP3, DAPK3, DAPP1, DARS1, DARS2, DAXX, DAZAP1, DAZAP2, DBF4, DBF4B, DBI, DBNL, DBP, DBR1, DBT, DCAF1, DCAF11, DCAF12,
DCAF13, DCAF15, DCAF16, DCAF17, DCAF4, DCAF5, DCAF6, DCAF7, DCAF8, DCAKD, DCBLD2, DCDC2, DCDC2B, DCLRE1A, DCLRE1B, DCLRE1C, DCP1A, DCP1B, DCP2, DCPH1, DCSTAMP, DCTD, DCTN2, DCTN4, DCTN5,
DCTN6, DCTPP1, DCUN1D1, DCUN1D2, DCUN1D3, DCUN1D4, DCUN1D5, DCXR, DDAH2, DDB1, DDB2, DDHD1, DDHD2, DDI2, DDIT3, DDIT4, DDOST, DDR1, DDR2, DDRGK1, DDX1, DDX10, DDX11, DDX17, DDX18,
DDX19A, DDX19B, DDX21, DDX23, DDX24, DDX25, DDX27, DDX28, DDX31, DDX39A, DDX39B, DDX3X, DDX42, DDX46, DDX47, DDX49, DDX5, DDX50, DDX51, DDX52, DDX54, DDX55, DDX56, DDX59, DDX6,
DEAF1, DECR1, DECR2, DEDD, DEDD2, DEF6, DEF8, DEFB133, DEGS1, DEK, DELE1, DEMA1, DENND10, DENND1A, DENND1B, DENND2B, DENND2D, DENND4A, DENND4B, DENND4C, DENND5A, DENND6A, DENND6B, DENR, DEPDC1,
DEPDC1B, DEPDC4, DEPDC5, DEPDC7, DEPP1, DEPTOR, DERA, DERL1, DERL2, DERPC, DESI1, DESI2, DEXI, DFFA, DFFB, DGAT1, DGCR2, DGCR6L, DGCR8, DGKA, DGKD, DGKE, DGKQ, DGLUCY, DGUOK,
DHCR24, DHCR7, DHDDS, DHDH, DHFR, DHFR2, DHH, DHODH, DHPS, DHRS1, DHRS11, DHRS12, DHRS13, DHRS3, DHRS7, DHRS7B, DHRSX, DHTKD1, DHX15, DHX16, DHX29, DHX30, DHX32, DHX33, DHX34,
DHX35, DHX36, DHX37, DHX38, DHX40, DHX57, DHX8, DHX9, DIABLO, DIAPH1, DIAPH3, DICER1, DIDO1, DIMT1, DIO1, DIP2A, DIP2B, DIPK1A, DIPK2A, DIS3L2, DISP3, DIXDC1, DKK1, DKKL1, DLAT,
DLC1, DLD, DLEU1, DLG1, DLG2, DLG4, DLG5, DLGAP5, DLL1, DLL4, DLST, DLX1, DLX2, DLX3, DLX4, DMAC2, DMAC2L, DMAP1, DMBX1, DMC1, DMGDH, DMRT2, DMRTA1, DMTF1, DMWD,
DMXL2, DNA2, DNAAF1, DNAAF10, DNAAF19, DNAAF3, DNAAF5, DNAAF6, DNAAF8, DNAAF9, DNAH14, DNAH2, DNAH7, DNAI1, DNAI4, DNAI7, DNAJA1, DNAJA2, DNAJA3, DNAJB1, DNAJB11, DNAJB12, DNAJB14, DNAJB2, DNAJB4,
DNAJB5, DNAJB6, DNAJB9, DNAJC1, DNAJC10, DNAJC11, DNAJC12, DNAJC13, DNAJC14, DNAJC16, DNAJC17, DNAJC19, DNAJC2, DNAJC21, DNAJC24, DNAJC25, DNAJC25-GNG10, DNAJC27, DNAJC28, DNAJC3, DNAJC30, DNAJC4, DNAJC5, DNAJC6, DNAJC8,
DNAL1, DNASE1, DNASE1L2, DNASE2, DND1, DNHD1, DNLZ, DNM1, DNM1L, DNM2, DNMBP, DNMT1, DNMT3B, DNPH1, DNTTIP1, DNTTIP2, DOCK1, DOCK11, DOCK2, DOCK4, DOCK7, DOCK8, DOCK9, DOK1, DOK3,
DOLK, DOLPP1, DONSON, DOP1A, DOP1B, DPAGT1, DPF2, DPH1, DPH3, DPH5, DPH6, DPH7, DPM1, DPM2, DPM3, DPP3, DPP7, DPP8, DPP9, DPY19L3, DPY19L4, DPY30, DPYSL2, DPYSL5, DQX1,
DR1, DRAM1, DRAM2, DRAP1, DRAXIN, DRC10, DRC11L, DRC12, DRC3, DRC4, DRC5, DRC8, DRC9, DRG1, DRG2, DROSHA, DSC2, DSCAML1, DSCC1, DSCR4, DSCR8, DSE, DSG2, DSN1, DSP,
DST, DSTN, DSTYK, DTD2, DTL, DTWD1, DTWD2, DTYMK, DUS2, DUS3L, DUS4L, DUSP1, DUSP10, DUSP11, DUSP12, DUSP13B, DUSP14, DUSP16, DUSP18, DUSP19, DUSP2, DUSP22, DUSP3, DUSP4, DUSP5,
DUSP6, DUT, DUXB, DVL2, DVL3, DXO, DYNC1H1, DYNC1LI1, DYNC1LI2, DYNC2I1, DYNC2I2, DYNC2LI1, DYNLL1, DYNLL2, DYNLRB1, DYNLRB2, DYNLT1, DYNLT2, DYNLT2B, DYNLT3, DYNLT4, DYRK1B, DYRK2, DYRK3, DYSF,
DZANK1, DZIP3, E2F1, E2F2, E2F3, E2F4, E2F6, E2F7, E2F8, E4F1, EAF1, EAF2, EAPP, EARS2, EBAG9, EBF1, EBNA1BP2, EBP, EBPL, ECD, ECE1, ECE2, ECHDC1, ECHDC2, ECI1,
ECI2, ECM1, ECPAS, ECT2, EDC3, EDC4, EDDM13, EDEM1, EDEM2, EDEM3, EDF1, EDN1, EDRF1, EEA1, EED, EEF1A1, EEF1AKMT1, EEF1AKMT2, EEF1AKMT3, EEF1AKMT4, EEF1AKMT4-ECE2, EEF1B2, EEF1D, EEF1E1, EEF1E1-BLOC1S5,
EEF1G, EEF2, EEF2K, EEFSEC, EEIG1, EEIG2, EFCAB11, EFCAB12, EFCAB14, EFCAB6, EFCAB7, EFEMP2, EFHB, EFHC1, EFHC2, EFHD2, EFL1, EFNA1, EFNA3, EFNA4, EFNB1, EFNB2, EFR3A, EFR3B, EGFL7,
EGFR, EGLN2, EGLN3, EGR1, EGR2, EGR3, EHBP1L1, EHD1, EHD2, EHD4, EHF, EHHADH, EHMT1, EHMT2, EI24, EID1, EID2B, EIF1, EIF1AD, EIF1AX, EIF1B, EIF2A, EIF2AK1, EIF2AK2, EIF2AK3,
EIF2AK4, EIF2B1, EIF2B2, EIF2B3, EIF2B4, EIF2B5, EIF2D, EIF2S1, EIF2S2, EIF2S3, EIF3A, EIF3B, EIF3D, EIF3E, EIF3G, EIF3H, EIF3I, EIF3J, EIF3K, EIF3L, EIF3M, EIF4A1, EIF4A2, EIF4A3, EIF4B,
EIF4E, EIF4E2, EIF4EBP1, EIF4EBP2, EIF4EBP3, EIF4ENIF1, EIF4G1, EIF4G2, EIF4G3, EIF4H, EIF5, EIF5A, EIF5B, EIF6, EIPR1, ELAC1, ELAC2, ELAPOR2, ELAVL1, ELAVL3, ELF1, ELF2, ELF3, ELF4, ELK1,
ELK3, ELK4, ELL, ELL3, ELMO2, ELMO3, ELMOD2, ELMOD3, ELOA, ELOB, ELOC, ELOF1, ELOVL1, ELOVL5, ELOVL6, ELOVL7, ELP1, ELP2, ELP3, ELP4, ELP6, EMC1, EMC10, EMC2, EMC3,
EMC4, EMC6, EMC7, EMC8, EMC9, EMD, EME1, EME2, EMG1, EML2, EML3, EML4, EML6, EMP2, EMP3, EMSY, EN1, ENAM, ENC1, ENDOD1, ENDOG, ENDOV, ENGASE, ENKUR, ENO1,
ENO3, ENOPH1, ENOSF1, ENOX2, ENPP3, ENSA, ENTPD2, ENTPD4, ENTPD6, ENTPD7, ENTR1, ENTREP3, ENY2, EOGT, EOLA1, EOLA2, EP300, EP400, EP400P1, EPAS1, EPB41, EPB41L2, EPB41L4B, EPB41L5, EPB42,
EPC1, EPC2, EPCAM, EPDR1, EPG5, EPHA2, EPHA4, EPHA7, EPHB3, EPHB4, EPHX1, EPHX3, EPM2A, EPM2AIP1, EPN1, EPOR, EPPK1, EPRS1, EPS15, EPS15L1, EPS8, EPS8L1, EPSTI1, ERAL1, ERAP1,
ERBB2, ERBIN, ERC1, ERCC1, ERCC2, ERCC3, ERCC4, ERCC6, ERCC6L, ERCC6L2, ERCC8, EREG, ERF, ERG28, ERGIC1, ERGIC2, ERGIC3, ERH, ERI2, ERI3, ERICH1, ERICH6, ERLEC1, ERLIN1, ERLIN2,
ERMAP, ERMARD, ERMP1, ERN1, ERO1B, ERP27, ERP29, ERP44, ERRFI1, ERV3-1, ERVFRD-1, ERVK3-1, ESCO1, ESCO2, ESD, ESF1, ESPL1, ESPN, ESR2, ESRP1, ESRP2, ESRRA, ESS2, ESYT1, ESYT2,
ETAA1, ETF1, ETFA, ETFB, ETFDH, ETFRF1, ETHE1, ETNK1, ETS2, ETV1, ETV2, ETV3, ETV5, ETV6, EVA1C, EVI2B, EVL, EWSR1, EXD1, EXD2, EXD3, EXO1, EXO5, EXOC1, EXOC2,
EXOC3, EXOC3L1, EXOC3L4, EXOC4, EXOC5, EXOC8, EXOG, EXOSC1, EXOSC10, EXOSC2, EXOSC3, EXOSC4, EXOSC5, EXOSC6, EXOSC8, EXOSC9, EXPH5, EXT1, EXT2, EXTL2, EYA3, EZH1, EZH2, EZR, F11R,
F2R, F2RL3, F8, FA2H, FAABTP, FAAH, FAAP100, FAAP20, FAAP24, FADD, FADS2, FAF1, FAF2, FAHD1, FAHD2A, FAM107B, FAM110A, FAM111A, FAM111B, FAM114A2, FAM117A, FAM117B, FAM120A, FAM120AOS, FAM120B,
FAM120C, FAM124B, FAM131A, FAM131C, FAM133B, FAM135A, FAM13A, FAM13B, FAM149B1, FAM161A, FAM161B, FAM162A, FAM162B, FAM168A, FAM168B, FAM174A, FAM174B, FAM174C, FAM177A1, FAM178B, FAM180B, FAM184A, FAM185A, FAM187A, FAM193A,
FAM199X, FAM204A, FAM20B, FAM20C, FAM216A, FAM217B, FAM218A, FAM219A, FAM219B, FAM220A, FAM222A, FAM222B, FAM227A, FAM227B, FAM228B, FAM229A, FAM229B, FAM234A, FAM234B, FAM241A, FAM241B, FAM24B, FAM32A, FAM3A, FAM3C,
FAM43A, FAM47E, FAM53A, FAM53C, FAM76A, FAM76B, FAM78A, FAM81A, FAM86B1, FAM86C1P, FAM89A, FAM89B, FAM8A1, FAM91A1, FAN1, FANCA, FANCB, FANCC, FANCD2, FANCE, FANCG, FANCI, FANCL, FANCM, FANK1,
FAR1, FARP2, FARS2, FARSA, FASN, FASTK, FASTKD1, FASTKD2, FASTKD3, FASTKD4, FASTKD5, FAT1, FAU, FAXDC2, FBF1, FBH1, FBL, FBLN2, FBRS, FBXL12, FBXL13, FBXL14, FBXL17, FBXL18, FBXL19,
FBXL20, FBXL3, FBXL4, FBXL5, FBXL6, FBXL8, FBXL9P, FBXO11, FBXO15, FBXO21, FBXO22, FBXO24, FBXO28, FBXO3, FBXO30, FBXO31, FBXO32, FBXO33, FBXO34, FBXO36, FBXO38, FBXO39, FBXO4, FBXO41, FBXO42,
FBXO45, FBXO46, FBXO47, FBXO48, FBXO5, FBXO6, FBXO7, FBXO8, FBXW11, FBXW2, FBXW5, FBXW7, FBXW8, FBXW9, FCAMR, FCER2, FCF1, FCGR2A, FCHO1, FCHO2, FCHSD1, FCHSD2, FCMR, FCRLA, FCRLB,
FCSK, FDFT1, FDPS, FDX1, FDX2, FDXR, FECH, FEM1A, FEM1B, FEN1, FER, FERMT2, FERMT3, FERRY3, FES, FEZ2, FFAR1, FGD2, FGD4, FGD6, FGF11, FGF5, FGFR1OP2, FGFR3, FGL1,
FH, FHDC1, FHIP1B, FHIP2A, FHIP2B, FHL2, FHL3, FHOD1, FIBP, FICD, FIG4, FIGNL1, FIMP1, FIP1L1, FIRRM, FIS1, FKBP14, FKBP15, FKBP1A, FKBP1B, FKBP2, FKBP3, FKBP4, FKBP5, FKBP7,
FKBP8, FKBP9, FKBPL, FKTN, FLAD1, FLCN, FLII, FLNA, FLNB, FLNC, FLOT1, FLOT2, FLT3, FLT3LG, FLVCR1, FLYWCH2, FMC1, FMO4, FMO5, FN1, FN3K, FN3KRP, FNBP1, FNBP1L, FNBP4,
FNDC3A, FNDC3B, FNDC8, FNIP1, FNIP2, FNTA, FNTB, FOLR3, FOS, FOSB, FOSL1, FOSL2, FOXA1, FOXA3, FOXC1, FOXD1, FOXH1, FOXJ2, FOXJ3, FOXK1, FOXK2, FOXL2, FOXL2NB, FOXM1, FOXN2,
FOXO1, FOXO3, FOXO4, FOXP1, FOXRED1, FOXRED2, FPGS, FPGT, FRA10AC1, FRAS1, FRAT1, FRAT2, FREM2, FREY1, FRG1, FRMD5, FRMD8, FRRS1, FRS2, FRS3, FRY, FRYL, FSAF1, FSBP, FSCN1,
FSD1, FSIP1, FSTL3, FTCDNL1, FTH1, FTL, FTSJ1, FTSJ3, FUBP1, FUBP3, FUCA1, FUCA2, FUNDC2, FUS, FUT4, FUT8, FUZ, FXR1, FXR2, FXYD3, FXYD5, FYCO1, FYRD1, FYTTD1, FZD1,
FZD3, FZD4, FZD5, FZD7, FZD8, FZR1, G0S2, G2E3, G3BP1, G3BP2, G6PC3, GAA, GAB1, GAB2, GABARAP, GABARAPL1, GABARAPL2, GABBR1, GABPB1, GABPB2, GABRE, GAD1, GADD45A, GADD45B, GADD45G,
GADD45GIP1, GAK, GAL3ST1, GALC, GALE, GALK2, GALM, GALNS, GALNT10, GALNT11, GALNT12, GALNT18, GALNT2, GALNT4, GALNT5, GALNT7, GALNTL5, GALT, GAN, GANAB, GANC, GAPDH, GAPVD1, GAR1, GAREM2,
GARIN5A, GARRE1, GARS1, GART, GAS2, GAS2L3, GATA1, GATA2, GATA3, GATAD1, GATAD2A, GATAD2B, GATB, GATC, GATD1, GATM, GBA1, GBA2, GBE1, GBF1, GBP3, GCA, GCAT, GCC1, GCDH,
GCFC2, GCH1, GCHFR, GCK, GCLC, GCLM, GCN1, GCNA, GCSAM, GCSAML, GCSH, GDA, GDAP1, GDAP2, GDE1, GDF1, GDF11, GDF15, GDF2, GDF5, GDF9, GDI2, GDPD1, GDPD4, GDPD5,
GDPGP1, GEM, GEMIN2, GEMIN4, GEMIN5, GEMIN6, GEMIN7, GEMIN8, GEN1, GET1, GET3, GET4, GFER, GFI1, GFI1B, GFM1, GFM2, GFOD1, GFOD2, GFPT1, GFRA1, GFUS, GFY, GGA1, GGA2,
GGCT, GGCX, GGH, GGNBP2, GGPS1, GGT7, GHITM, GHRL, GID4, GID8, GIGYF1, GIGYF2, GIMAP2, GIMAP8, GIN1, GINM1, GINS1, GINS2, GINS3, GINS4, GIPC1, GIPC2, GIPR, GIT2, GK,
GK5, GLA, GLB1, GLB1L, GLCCI1, GLCE, GLDC, GLE1, GLG1, GLI1, GLI4, GLIPR1, GLMN, GLO1, GLOD4, GLRA3, GLRX2, GLRX3, GLRX5, GLS, GLT8D1, GLT8D2, GLUD1, GLUD2, GLUL,
GLYCTK, GLYR1, GM2A, GMCL1, GMDS, GMEB1, GMEB2, GMFB, GMIP, GMNN, GMPPA, GMPPB, GMPR, GMPR2, GMPS, GNA12, GNA13, GNAI2, GNAI3, GNAQ, GNAS, GNAT2, GNB1, GNB1L, GNB2,
GNB3, GNB4, GNG3, GNG5, GNGT2, GNL1, GNL2, GNL3, GNL3L, GNPAT, GNPDA1, GNPDA2, GNPNAT1, GNPTAB, GNPTG, GNS, GOLGA1, GOLGA2, GOLGA3, GOLGA4, GOLGA5, GOLGA7, GOLGA8A, GOLGB1, GOLM2,
GOLPH3, GOLPH3L, GOLT1B, GON4L, GON7, GOPC, GORAB, GORASP1, GORASP2, GOSR1, GOSR2, GOT1, GOT2, GP1BB, GP6, GPAA1, GPALPP1, GPAM, GPANK1, GPAT4, GPATCH11, GPATCH2, GPATCH2L, GPATCH3, GPATCH4,
GPATCH8, GPBAR1, GPBP1, GPBP1L1, GPC4, GPCPD1, GPD2, GPER1, GPHRA, GPHRB, GPI, GPKOW, GPN1, GPN2, GPN3, GPNMB, GPR107, GPR132, GPR137, GPR137C, GPR141, GPR146, GPR148, GPR15, GPR155,
GPR160, GPR176, GPR180, GPR183, GPR19, GPR21, GPR3, GPR35, GPR39, GPR63, GPR65, GPRC5A, GPRIN1, GPS2, GPSM3, GPX1, GPX4, GRAMD1A, GRAMD1C, GRAMD2A, GRAP2, GRB2, GREB1, GRHL1, GRHL2,
GRHPR, GRINA, GRIP1, GRIPAP1, GRK4, GRK5, GRPEL1, GRPEL2, GRSF1, GRWD1, GSAP, GSDMD, GSE1, GSK3A, GSK3B, GSKIP, GSN, GSPT1, GSPT2, GSR, GSS, GSTA4, GSTCD, GSTK1, GSTM1,
GSTM4, GSTO1, GSTO2, GSTP1, GSTZ1, GTF2A1, GTF2A2, GTF2B, GTF2E1, GTF2F2, GTF2H1, GTF2H2C, GTF2H3, GTF2H4, GTF2H5, GTF2I, GTF2IRD1, GTF2IRD2B, GTF3A, GTF3C1, GTF3C2, GTF3C3, GTF3C4, GTF3C5, GTF3C6

Transcription factor: PML (PML nuclear body scaffold)
